SCMH1
Homo sapiens, Harmonizome dataset Pathway Commons Protein-Protein Interactions

sex comb on midleg homolog 1 (Drosophila).  (NCBI Entrez Gene Database, 22955)

Link: http://www.ncbi.nlm.nih.gov/gene/22955
Set type: interacting protein
Association: protein-protein associations from low-throughput or high-throughput protein-protein interaction data
Measurement: association by data aggregation

Genes (29):
BMI1 MAML3 CBX4 CBX8 RING1 MAPK14 GMNN RNASEL UBQLN4 H2AC20 HSPA1B MAPK11 TOB1 LYPLA2 MOB4 MAPKAPK3 PCBD1 HK1 RNF2 PHC3 LZTR1 EWSR1 PCGF2 TMEM11 SMARCA5
PHC2 MYZAP CBX2 PHC1
